# Insulin-like growth factor 1 resistance to

Organism: Homo sapiens
Source: Enrichr library Rare Diseases GeneRIF Gene Lists
Set type: genes associated with a disease
Resource: https://www.ncbi.nlm.nih.gov/gene/about-generif

Genes (174):
ABRA, ADIPOQ, ADM, ADRA2A, AGR2, AHR, AKT1, AKT1S1, AKT2, ALK, ANGPT2, APP, AR, ATM, AXL, BCAR3, BCL2, BCL2L1, BDNF, BGLAP, BIRC5, BRAF, BRCA1, BRCA2, CASP9,
CASR, CAV1, CCDC8, CCND1, CCNG2, CDK5, CHUK, CLU, CRP, CUL7, DACH1, DIO1, DIO2, DIO3, DNMT1, DPYSL2, DVL3, EGF, EGFR, EGR1, EIF4E, EIF4EBP1, ERBB2, ERBB3, ESR1,
EZH2, FABP4, FGF21, FGFR1, FNDC5, FOXM1, FOXO1, FOXO3, GAS5, GH1, GHR, GHRHR, GHRL, GLI1, GNAS, GSK3B, H19, HGF, HRAS, IGF1, IGF1R, IGF2, IGF2R, IGFALS, IGFBP1,
IGFBP2, IGFBP3, IGFBP4, IGFBP7, IKBKB, IL6, INHA, INHBB, INS, INSR, IRS1, IRS2, JAK2, KL, KRAS, LEP, LHCGR, MAPK8, MAPT, MET, MFGE8, MIR100, MIR122, MIR1271, MIR143,
MIR190A, MIR223, MIR375, MIR452, MIR497, MIR7-1, MITF, MKNK1, MSTN, MTOR, NAMPT, NCOA3, NFE2L2, NFKBIA, NOTCH1, NOX4, NTRK2, OBSL1, PAPPA, PDCD4, PDGFA, PDGFRB, PDPK1, PGR, PIK3CA,
PIK3CG, PIK3R1, PML, PPARG, PPARGC1A, PRKDC, PROM1, PSMD11, PTEN, PTH, PTK2, PTPN11, RAC1, RASGRP3, RB1, RETN, RHOA, RPS6KB1, RPTOR, SDC4, SDHB, SFN, SGK3, SIRT4, SLC2A1,
SLC2A4, SMARCA4, SOST, SRC, SST, SSTR1, SSTR2, SSTR3, SSTR4, SSTR5, STAT3, TJP1, TM4SF4, TNF, TNFSF10, TP53, TRIB3, TSC22D3, TSLP, TWIST1, VDR, VEGFA, YES1, ZNF143
